Organism: Danio rerio
Source: Gene Ontology annotations
Aspect: biological process
Evidence codes: IEA electronic annotation; IMP mutant phenotype; ISS sequence or structural similarity

Genes annotated directly (2):
- dhps (deoxyhypusine synthase): acts upstream of or within, IMP PMID:39334388 | involved in, IEA
- dohh (deoxyhypusine hydroxylase/monooxygenase): involved in, IEA; ISS

GO term: peptidyl-hypusine biosynthetic process
The modification of peptidyl-lysine to form hypusine, peptidyl-N6-(4-amino-2-hydroxybutyl)-L-lysine, an unusual amino acid synthesized post-translationally.
Identifier: GO:0008612
Synonyms: hypusine anabolism; hypusine anabolism from peptidyl-lysine; hypusine biosynthesis; hypusine biosynthetic process; hypusine biosynthetic process from peptidyl-lysine; hypusine formation
Parent terms: is a biosynthetic process; is a protein maturation
